adenylosuccinase lyase deficiency
Caenorhabditis elegans, Alliance of Genome Resources disease annotations

An amino acid metabolic disorder that is characterized by microcephaly, aggressive behavior, cerebellar hypoplasia and seizures, has material basis in autosomal recessive inheritance of mutation in the ADSL gene resulting in adenylosuccinate lyase deficiency.

Identifier: DOID:0050762
Synonyms: adenylosuccinase deficiency; adenylosuccinate lyase deficiency; ADSLD; ADSL deficiency; succinylpurinemic autism
Parent terms: is a autistic disorder; is a purine-pyrimidine metabolic disorder; is a amino acid metabolic disorder
Evidence codes: IEA electronic annotation; IMP mutant phenotype

Associated genes (1):
- adsl-1 (Adenylosuccinate lyase): implicated via orthology, IEA based on ADSL (Hsa) | implicated, IMP PMID:37607437; IMP (tm3328) PMID:37607437; IMP (tm2228) PMID:37773959
